Organism: Homo sapiens
Source: Harmonizome dataset GO Biological Process Annotations 2023
Set type: biological process
Association: gene-biological process associations from curated gene annotations
Measurement: association by literature curation

Genes (28):
PTH LPAR1 TXK P2RY12 S1PR4 LPAR2 ARHGAP6 GNA15 PHB2 PLCB2 P2RY6 CD86 AVPR1A EGFR ADRA1D ANG C5AR1 GNAQ PHB1 EDNRA GPR55 NMUR1 SELE AVPR1B HTR2A
ITK RASGRP4 HTR2B

Gene set: activation of phospholipase C activity
The initiation of the activity of the inactive enzyme phospolipase C as the result of a series of molecular signals generated as a consequence of a G-protein coupled receptor binding to its physiological ligand. (Gene Ontology, GO_0007202)
Link: http://amigo.geneontology.org/amigo/term/GO_0007202
